GO0070371 erk1 and erk2 cascade
Homo sapiens, miEAA, miRWalk GO mature

microRNAs (31):
- hsa-let-7b-5p
- hsa-miR-1-3p
- hsa-miR-101-3p
- hsa-miR-10a-5p
- hsa-miR-124-3p
- hsa-miR-125b-5p
- hsa-miR-142-3p
- hsa-miR-145-5p
- hsa-miR-148a-3p
- hsa-miR-148b-3p
- hsa-miR-15b-5p
- hsa-miR-18a-5p
- hsa-miR-192-5p
- hsa-miR-196a-5p
- hsa-miR-199a-3p
- hsa-miR-199a-5p
- hsa-miR-205-5p
- hsa-miR-215-5p
- hsa-miR-22-3p
- hsa-miR-26b-5p
- hsa-miR-28-5p
- hsa-miR-30a-5p
- hsa-miR-30c-5p
- hsa-miR-32-5p
- hsa-miR-320a-3p
- hsa-miR-335-5p
- hsa-miR-7-5p
- hsa-miR-766-3p
- hsa-miR-769-5p
- hsa-miR-92b-3p
- hsa-miR-96-5p
